Curated Gene Ontology annotations of one organism
Evidence codes: EXP inferred from experiment; IDA direct assay; ISS sequence or structural similarity

polysaccharide metabolic process (biological process, GO:0005976)
- Q8J0I9 (Endo-1,6-beta-D-glucanase BGN16.3): involved in, IDA PMID:15982190

extracellular region (cellular component, GO:0005576)
- cbh1 (Exoglucanase 1): located in, EXP PMID:21876370
- Srh1 (Class II hydrophobin Srh1): located in, ISS
- Q8J0I9: located in, IDA PMID:15982190
- Sm1 (Eliciting plant response-like protein 1): located in, ISS

plasma membrane (cellular component, GO:0005886)
- hyd1 (Class II hydrophobin 1): located in, EXP PMID:30803127

cellulose 1,4-beta-cellobiosidase activity (molecular function, GO:0016162)
- cbh1: enables, EXP PMID:23114223; enables, EXP PMID:21876370

glucan endo-1,6-beta-glucosidase activity (molecular function, GO:0046557)
- Q8J0I9: enables, EXP PMID:15982190

hydrolase activity, acting on glycosyl bonds (molecular function, GO:0016798)
- Q8J0I9: enables, IDA PMID:15982190

protein serine kinase activity (molecular function, GO:0106310)
- hog1 (Mitogen-activated protein kinase hog1): enables, ISS

Organism: Trichoderma harzianum
